Organism: Homo sapiens
Source: Rat Genome Database disease ontology annotations
Evidence codes: IAGP association of genotype and phenotype

Genes annotated directly (1):
- SPOUT1 (SPOUT domain containing methyltransferase 1): IAGP from OMIM

Disease: neurodevelopmental disorder with poor growth, seizures, and brain abnormalities
An autosomal recessive intellectual developmental disorder characterized by poor overall growth with short stature and microcephaly, motor and speech delay, and mild-to-severely impaired intellectual development that has material basis in homozygous or compound heterozygous mutation in the SPOUT1 gene on chromosome 9q34.
Identifier: DOID:0070814
Synonyms: NEDGSB; SPOUT1-related disorder
Parent terms: is a autosomal recessive intellectual developmental disorder
